lipid droplet disassembly (GO:1905691)
Homo sapiens, miEAA, GO Annotations indirect mature

microRNAs (158):
hsa-miR-7154-5p, hsa-miR-1273h-3p, hsa-miR-664b-3p, hsa-miR-4701-3p, hsa-miR-675-3p, hsa-miR-141-3p, hsa-miR-4771, hsa-miR-301a-3p, hsa-miR-5582-5p, hsa-miR-744-5p, hsa-miR-519c-3p, hsa-miR-4720-3p, hsa-miR-4638-3p, hsa-miR-411-5p, hsa-miR-6736-5p, hsa-miR-1-5p, hsa-miR-1206, hsa-miR-607, hsa-miR-4491, hsa-miR-3690, hsa-miR-6785-5p, hsa-miR-9500, hsa-miR-6797-5p, hsa-miR-4698, hsa-miR-3149,
hsa-miR-1249-5p, hsa-miR-4505, hsa-miR-454-3p, hsa-miR-5787, hsa-miR-520d-5p, hsa-miR-128-3p, hsa-miR-200a-3p, hsa-miR-5696, hsa-miR-182-5p, hsa-miR-24-3p, hsa-miR-301b-3p, hsa-miR-302c-5p, hsa-miR-3190-3p, hsa-miR-33a-5p, hsa-miR-578, hsa-miR-6843-3p, hsa-miR-3652, hsa-miR-6131, hsa-miR-3663-5p, hsa-miR-494-3p, hsa-miR-519a-3p, hsa-miR-766-3p, hsa-miR-424-5p, hsa-miR-3166, hsa-miR-567,
hsa-miR-4657, hsa-miR-548e-5p, hsa-miR-526b-5p, hsa-miR-487a-3p, hsa-miR-3910, hsa-miR-299-3p, hsa-miR-497-5p, hsa-miR-197-3p, hsa-miR-3667-3p, hsa-miR-101-3p, hsa-miR-4729, hsa-miR-6796-5p, hsa-miR-26b-5p, hsa-miR-561-3p, hsa-miR-6848-3p, hsa-miR-4477a, hsa-miR-98-5p, hsa-miR-4296, hsa-miR-30a-5p, hsa-miR-192-5p, hsa-miR-506-3p, hsa-miR-153-5p, hsa-miR-195-5p, hsa-miR-510-3p, hsa-miR-186-5p,
hsa-miR-26b-3p, hsa-miR-154-3p, hsa-miR-3064-5p, hsa-miR-1298-5p, hsa-miR-149-3p, hsa-miR-552-3p, hsa-miR-4804-3p, hsa-miR-6883-5p, hsa-miR-6825-5p, hsa-miR-1305, hsa-miR-6748-5p, hsa-miR-483-5p, hsa-miR-4781-3p, hsa-miR-4635, hsa-miR-4716-5p, hsa-miR-6842-3p, hsa-miR-1250-3p, hsa-miR-30e-5p, hsa-miR-16-5p, hsa-miR-4670-3p, hsa-miR-9-5p, hsa-miR-6853-3p, hsa-miR-26a-5p, hsa-miR-137-3p, hsa-let-7b-5p,
hsa-miR-15b-5p, hsa-miR-30b-5p, hsa-miR-451b, hsa-miR-4761-5p, hsa-miR-1262, hsa-miR-495-5p, hsa-miR-582-5p, hsa-miR-6832-5p, hsa-miR-16-2-3p, hsa-miR-4265, hsa-miR-8060, hsa-miR-500a-5p, hsa-miR-3613-5p, hsa-miR-519b-3p, hsa-miR-4719, hsa-miR-6734-3p, hsa-miR-652-3p, hsa-miR-6833-5p, hsa-miR-1303, hsa-miR-193b-5p, hsa-miR-6759-5p, hsa-miR-193b-3p, hsa-miR-7112-5p, hsa-miR-6504-5p, hsa-miR-15a-5p,
hsa-miR-34a-5p, hsa-miR-130a-3p, hsa-miR-297, hsa-miR-2277-5p, hsa-miR-4479, hsa-miR-19a-3p, hsa-miR-148b-3p, hsa-miR-3666, hsa-miR-27a-3p, hsa-miR-579-3p, hsa-miR-4322, hsa-miR-4728-5p, hsa-miR-6735-3p, hsa-miR-6878-3p, hsa-miR-8063, hsa-miR-7844-5p, hsa-miR-19b-3p, hsa-miR-195-3p, hsa-miR-3678-3p, hsa-miR-3714, hsa-miR-4430, hsa-miR-6838-5p, hsa-miR-29b-3p, hsa-miR-6793-5p, hsa-miR-124-3p,
hsa-miR-524-5p, hsa-miR-4699-5p, hsa-miR-130b-3p, hsa-miR-3658, hsa-miR-148a-5p, hsa-miR-764, hsa-miR-382-3p, hsa-miR-4295
